# Alternative NF-kappaB pathway

Organism: Mus musculus
Source: NCI-Nature Pathway Interaction Database, Enrichment Map gene sets
Note: members projected from human orthologs

Genes (6):
- Chuk (conserved helix-loop-helix ubiquitous kinase)
- Btrc (beta-transducin repeat containing protein)
- Relb (Relb proto-oncogene, NFKB subunit)
- Nfkb2 (nuclear factor of kappa light polypeptide gene enhancer in B cells 2, p49/p100)
- Map3k14 (mitogen-activated protein kinase kinase kinase 14)
- Nfkb1 (nuclear factor of kappa light polypeptide gene enhancer in B cells 1, p105)
